Relations of Homo sapiens SNORD116-18 in curated interaction databases, through Pathway Commons

SNORD116-18 interacts with ILF3 (BioGRID) [PMID 22751105].